PMC9314667-Table 1.xlsx-Regulons-STAT1 STAT1
Homo sapiens, Enrichr library Rummagene transcription factors

Study: PMC9314667
Set type: gene sets mined from supplementary tables of open-access papers
Resource: https://rummagene.com/

Genes (754):
CLOCK, RAD50, PKD2, EBAG9, EHD1, GLI3, ETNK1, LDLRAP1, GPSM2, GNPNAT1, CFAP68, GPX8, SSX2IP, GPX7, TMEM123, ACADM, DDX59, ESRP1, CASK, ACTR1B, CYB5A, FN1, ARCN1, RGS3, PPP2R5E,
IL11RA, UPF2, IPO9, BAIAP2, ERBIN, ID1, ZNF318, CISD2, NUP62, ZNF629, TRIM38, ZNF281, HMGB2, TUSC2, DHRS4L2, NT5DC2, OASL, ARPC5L, LIMD2, GANAB, ADSS2, ZNF410, AKAP11, HNRNPUL1, CDC42SE2,
FKBP7, SLC35E2B, MXI1, ASPHD1, EVI5, MSRA, N4BP1, STT3A, SDF2, PPCDC, TPMT, STX17, KDM4D, RARB, MAD2L2, IL17RB, TBC1D10B, ACAN, PCDH7, ITPR3, NSD3, ZNF654, MFF, MT1X, MCOLN3,
RPL37AP8, LRCH4, RBBP8, OAS1, MEIG1, SURF4, PARVA, NTAQ1, ZBTB41, TIAM1, VPS13C, SCOC, KIF3C, HS2ST1, AP1S3, SS18L2, RB1, CAMK2N1, TSGA10, B3GAT2, OCIAD1, PTPRN, NRAS, SLC67A1, FOXN2,
FBRS, ZXDA, PGM2, IFIT3, PDHX, USP41P, BRPF3, SSBP2, MFGE8, IRGQ, TAOK2, RTL8B, CMAS, AGPAT1, APOBEC3H, ARHGAP15, SLC20A2, BCHE, KRABD5, ABHD14A, ICMT, BIRC8, TMEM54, AP2B1, COMMD10,
ARFGEF3, PKN2, RTL8A, SLC37A4, AGL, CEP152, CXXC5, RXYLT1, CBX5, TMSB15A, LRP10, TP53INP2, CYBC1, STAT2, NETO2, TMEM33, IMMP2L, CBR3, ASPH, ROBO3, CRTAP, TMED3, CGGBP1, TAF2, UBE2A,
RNFT1, ASNSD1, TRMT2A, DNPEP, ZNF644, RANGRF, GBP2, HPF1, NRM, TBC1D1, CEBPG, APOBEC3F, RPRD1A, SAMD4B, ATF7, NFATC2IP, UNC45A, TMX1, DNAJB4, ROCK1, PMM1, SLC4A2, PSME3IP1, PTPN23, TSPAN4,
SBK1, PPP1R2, EPS8, HAPLN3, SHROOM4, ATXN1, PPP1R2B, TRIM69, EIF4G1, FBXO48, TBC1D9, ARHGAP33, ZNF880, USP46, MYH9, CCNK, CDC7, SRSF1, NR0B1, TBL1XR1, GULP1, YWHAB, IFFO2, STRN, MAPK6,
SRR, SLC66A1, RALBP1, TYW1B, DAAM1, TTC9C, ANKRD44, DCP2, DDX60, RIGI, CPSF2, DDX3X, SLC35E2A, TGIF1, BTN2A3P, CDKN2D, FYB1, OAS3, IDH3A, SERINC3, CBFB, RAB28, DHRS7B, SP3, IFI27L2,
LPXN, RFK, CYP1A1, SHISA4, WDR44, GABARAPL3, UBR4, TMEM158, INTS6, RPL39L, WDFY1, SPATS2, GNG5B, B2M, MAP7D1, CAPN7, TINF2, RNF5, SRSF4, HDHD2, TEAD1, MYD88, HOXA7, CENATAC, BAZ1A,
GBP1, ALKBH5, CNTROB, ITGAV, APOBEC3B, CFAP20, HSPB6, NIPBL, GAL3ST4, CYP20A1, PPIL1, MBTPS2, SPEN, HLTF, OSBPL1A, SLFN5, KLHL5, RDX, ANXA4, RTL8C, DLX1, CPS1, SP110, RAF1, KIAA2013,
ITSN1, SPATA20, DLG1, SCAPER, MYO1C, SPAG9, ZNF362, PLEKHA3, ALDH3B1, RLBP1, PPP4R1, SGO2, SSH2, PLS3, MARCKS, GEM, USP18, MAGED1, ZSWIM7, CDR2, BTN2A2, RPL5, MAP1LC3B2, DHRS4L1, IL13RA1,
CTHRC1, LONP2, EI24, DRC8, IRF9, HNRNPA3, PDLIM5, IFIT1, THAP12, MEX3C, YWHAH, KDM4E, RAB4B, SUV39H1, SLMAP, MX1, SLC39A8, MTF2, ENC1, GNAQ, MOSPD1, LGALS8, EGR3, GNAI2, ISG15,
ATL2, UBL3, HMGN1, PPP1R15A, DCLRE1C, RAB2A, COL11A1, C1GALT1C1, KIFC3, CCNI, NR2F2, TMEM214, ENOPH1, SHC4, AZI2, LONRF3, WDR82, GABARAPL1, MRFAP1, PIGX, DIS3L, RPS16, ARMCX2, MMGT1, CREB1,
G2E3, TAPBP, APPL1, PYHIN1, MDC1, OAZ2, PLOD3, EXOSC3, PHACTR2, FLOT1, PFKFB4, GALNT1, TMEM60, ENAH, TMEM45A, MTSS1, TDP1, PURA, VDR, KEAP1, HDGFL3, CPOX, GTF3C3, UNK, DHRS4,
USP33, GCNT1, LYPD1, RPS6KA3, DGAT2, ETAA1, FAT1, MBD1, PDS5A, FAM76A, TMEM14C, TRPV2, ARF6, PHTF1, PABIR2, CNIH3, LPP, POLR3GL, UBE2L6, CREB3, PWWP2A, CDADC1, DUSP23, APOLD1, RASSF1,
CBR1, RNF19A, CDIPT, ADD1, KDELR3, SMAP1, IFI27, DTX3L, WDR1, RPL9, RAD51C, PMEPA1, ARHGAP18, ATP2B4, GALK1, ARL2, DNAJC21, BACH1, MORC4, DOCK10, TMEM14EP, RBFOX2, EIF2B5, PRKRA, VKORC1L1,
SP2, MED15, SELENOP, CLCN3, OAS2, EXTL2, TMEM192, TMEM220, ARIH1, MAP3K11, ARB2A, SLC38A10, ATP13A3, STK17B, HDAC3, MEST, NOL12, SLC39A7, GEN1, MBOAT2, TFG, NPEPL1, IL17RA, SMARCAD1, TEX264,
TRIM37, OXCT1, DHTKD1, UBE2Z, EXOC5, SEC22C, ORAI2, PHLDA1, DNAJC10, SRSF2, SLC35A4, RC3H2, TRAPPC6A, MNDA, PARP14, AASDH, SLC30A9, LMO4, TMEM14B, FUNDC1, TUBB2B, TBC1D5, XIAP, PSMB9, PPP1R12C,
PRRG4, GINS4, THAP7, WDFY2, TLNRD1, DENND2C, VIRMA, KHK, OSBPL8, PTDSS1, STX4, FRYL, SF1, ANXA3, PHLDA2, SENP2, SESN3, CXCL16, ACSL4, IFI44, PIGN, PI4KA, NRSN2, CFAP298, SPCS3,
TMEM165, RANBP2, RNF14, FAM120A, SNX19, GCLM, FBXO17, APPBP2, KRIT1, PLEKHA4, DGKD, LBH, CREBL2, APOL6, ZFP91, TIMM9, STAT1, RASGRF1, ALCAM, RXRG, AMZ2, NCOA7, GJC3, SPHK1, IFT27,
ADAM15, BCL7B, CPM, CRKL, FAM111A, RPL37A, ADAT1, DBF4, GLMN, NFAT5, AAMP, GET1, OXR1, PISD, PEX19, GRSF1, SLFN12, NUDT21, SGO1, GALNT7, TMEM115, ZKSCAN5, KIF6, DR1, FARSB,
KLHDC10, RAB22A, MARK2, GNB5, CNRIP1, RPP14, MAPRE2, GCAT, HACD4, RGS1, MPV17, HRH2, SKA1, ATM, A2M, RTP4, AFG3L2, IFIT1B, BTN2A1, SMPD1, ACAP2, MTHFD2L, FLII, SAP30, VAMP2,
CEP57L1, TUG1, SPACDR, IFI44L, LIMK1, ARHGAP32, APTX, USP8, NUDT2, KIF13A, COQ10B, PPP3CA, UBE2W, COL1A2, PRKACB, LARP1B, ABI2, STAU1, APOBEC3G, PON2, AIFM3, MRFAP1L1, VAPA, MSRB3, TRIM44,
COQ6, PPP2CB, SETD1A, CKAP4, RTN2, USP16, MANBAL, SRGN, PGRMC1, HSCB, LIN52, PPP2R5C, OSTF1, PPP1R2P1, MX2, CRYAB, DDX10, ATP6AP2, STAG3, PHF1, USP9X, IFI27L1, MAN1A2, RHOBTB3, FRZB,
FHL2, CACNG4, FBXO7, RALGPS2, SLC48A1, RHOQ, WRNIP1, RPGRIP1L, PSMB8, SH3GLB1, DIAPH1, IFIH1, KLHL36, PALLD, ZNHIT6, WNK1, BST2, ERGIC2, ARL2BP, CNOT9, SLFN12L, PHTF2, ACTL6A, BBLN, EIF2AK2,
THBS2, DDX17, DDIAS, ELF4, CPA2, ZYG11B, GNG5, KLF10, SETD7, ZWILCH, CCDC122, TYW1, USO1, ACOT8, F12, ATP2B1, FES, PXK, BPHL, RAD18, BIRC6, APOBEC3D, SOCS4, ELK3, TMEM9B,
MBTPS1, RECQL, MAPK1, NUBPL, RAB5A, HES1, ZXDB, NXT2, TMX4, GBP3, DICER1, RB1CC1, CCDC15, RNF168, SCLT1, DPH5, EFHC1, KDM4F, AMMECR1, UGDH, DMXL2, HSPA2, TMEM14DP, RUNX1, UBE3A,
ARID5A, TOP2B, TMBIM1, CSE1L, IFT52, FHOD3, TP53, ZCWPW1, MAP1LC3B, ATP11C, HYAL2, DLX5, BLTP3B, NDEL1, NFE2L2, SSPN, MORC2, MLH3, MTOR, HMG20A, VANGL1, TRIOBP, CASP8, ARL13B, GRAP2,
XAF1, CCDC68, PDE4B, SEC23A, PTPN21, CRABP2, AIDA, SAMD9L, SLCO3A1, MICAL3, SUMO2, PARP9, DNASE2B, BCL2L13, MIER3, JOSD1, GOLT1B, AZIN1, HOXB7, LAP3, MANF, NCOA2, SEMA4B, MT2A, TNS3,
UBE2J1, TXNIP, CD164, EIF1B
